Organism: Rattus norvegicus
Source: Gene Ontology annotations
Aspect: molecular function
Evidence codes: IEA electronic annotation; ISO sequence orthology; TAS traceable author statement

Genes annotated directly (5):
- Map2k1 (mitogen activated protein kinase kinase 1): enables, TAS PMID:19565474
- Map2k2 (mitogen activated protein kinase kinase 2): enables, TAS PMID:19565474
- Prkcg (protein kinase C, gamma): enables, IEA; ISO
- Tnk2: enables, IEA; ISO
- Ttk (Ttk protein kinase): enables, IEA; ISO

Genes annotated directly: enables, IEA (10):
Clk2, Clk3, Dstyk, Dyrk1a, Dyrk1b, Dyrk2, Dyrk3, Dyrk4, Tesk1, Tesk2

Genes annotated directly: enables, ISO (10):
- Acvr2b (activin A receptor type 2B)
- Akt1
- Mapk8 (mitogen-activated protein kinase 8)
- Mapk9 (mitogen-activated protein kinase 9)
- Prkaa2 (protein kinase AMP-activated catalytic subunit alpha 2)
- Prkaca (protein kinase cAMP-activated catalytic subunit alpha)
- Rps6ka1 (ribosomal protein S6 kinase A1)
- Rps6ka2 (ribosomal protein S6 kinase A2)
- Rps6kb1 (ribosomal protein S6 kinase B1)
- Sgk1 (serum/glucocorticoid regulated kinase 1)

Further genes annotated to more specific terms (11):
Map2k5, Map2k3, Map3k1, Mir140, Sbk2, Pak3, Map2k4, Map2k6, Braf, Map2k7, Map3k7

GO term: protein serine/threonine/tyrosine kinase activity
Catalysis of the reactions: ATP + a protein serine = ADP + protein serine phosphate; ATP + a protein threonine = ADP + protein threonine phosphate; and ATP + a protein tyrosine = ADP + protein tyrosine phosphate.
Identifier: GO:0004712
Synonyms: dual-specificity kinase activity; dual-specificity protein kinase
Parent terms: is a protein kinase activity
Child terms with annotated genes: MAP kinase kinase activity (13)
